LRR domain binding
Gallus gallus, Gene Ontology annotations

Binding to a LRR domain (leucine rich repeats) of a protein.

Identifier: GO:0030275
Parent terms: is a protein domain specific binding
Child terms with annotated genes: leucine zipper domain binding (4)
Aspect: molecular function
Evidence codes: IEA electronic annotation

Genes annotated directly (3):
- LRRFIP2 (LRR binding FLII interacting protein 2): enables, IEA
- STK11 (serine/threonine kinase 11): enables, IEA
- ROBO1 (roundabout guidance receptor 1): enables, IEA

Further genes annotated to more specific terms (4):
- ATF4 (activating transcription factor 4)
- PAWR (pro-apoptotic WT1 regulator)
- AATF (apoptosis antagonizing transcription factor)
- ATF2 (activating transcription factor 2)
